RPS26P11 (Homo sapiens): relations recorded in curated interaction databases

RPS26P11 interacts with AAR2 (BioGRID) [PMID 28515276]; AGR2 (BioGRID) [PMID 30575818]; ANLN (BioGRID) [PMID 31586073]; APOBEC3C (BioGRID) [PMID 33961781]; AURKB (BioGRID) [PMID 31586073]; BMI1 (IntAct) [PMID 34316702]; BTF3 (BioGRID) [PMID 33644029]; CAND1 (IntAct/BioGRID) [PMID 21145461]; CCDC140 (BioGRID) [PMID 33961781]; CEP250 (BioGRID) [PMID 23443559]; CHMP4C (BioGRID) [PMID 31586073]; CIT (BioGRID) [PMID 31586073]; CUL1 (IntAct/BioGRID) [PMID 21145461]; DARS1-AS1 (BioGRID) [PMID 31289203]; ECT2 (BioGRID) [PMID 31586073]; EGFR (IntAct/BioGRID) [PMID 24189400]; ESR1 (IntAct) [PMID 25604459]; ESR2 (IntAct) [PMID 25604459]; GLI4 (BioGRID) [PMID 33961781]; H1-1 (IntAct/BioGRID) [PMID 26186194, 28514442, 33961781]; H1-3 (BioGRID) [PMID 33961781]; H1-4 (BioGRID) [PMID 33961781]; H2AB2 (BioGRID) [PMID 33961781]; H2AB3 (BioGRID) [PMID 33961781]; HEY1 (BioGRID) [PMID 27129302].
RPS26P11 interacts with HNRNPUL2 (BioGRID) [PMID 33961781]; ICAM1 (BioGRID) [PMID 23463506]; IGSF8 (BioGRID) [PMID 23463506]; JUN (IntAct) [PMID 25609649]; KIF14 (BioGRID) [PMID 31586073]; KIF20A (BioGRID) [PMID 31586073]; KIF23 (BioGRID) [PMID 31586073]; LARP7 (BioGRID) [PMID 29845934]; MAGEB2 (BioGRID) [PMID 33961781]; MAP3K14 (IntAct/BioGRID) [PMID 31980649]; MCM2 (BioGRID) [PMID 25963833]; MEPCE (BioGRID) [PMID 29845934]; MYBBP1A (BioGRID) [PMID 33961781]; NEIL1 (BioGRID) [PMID 33961781]; NFX1 (BioGRID) [PMID 31059266]; NOP2 (BioGRID) [PMID 33961781]; NOTCH2 (BioGRID) [PMID 33961781]; PINK1 (BioGRID) [PMID 31300519]; PRC1 (BioGRID) [PMID 31586073]; PRKRA (BioGRID) [PMID 33961781]; PRR3 (BioGRID) [PMID 33961781]; RAD21 (BioGRID) [PMID 22145905]; RECQL4 (BioGRID) [PMID 29229926]; RPL23A (BioGRID) [PMID 33961781]; RPL3 (BioGRID) [PMID 33961781].
RPS26P11 interacts with RPS10 (BioGRID) [PMID 33961781]; RPS19 (BioGRID) [PMID 33961781]; RPS6 (BioGRID) [PMID 33961781]; RPS8 (BioGRID) [PMID 33961781]; RSL1D1 (BioGRID) [PMID 33961781]; RYBP (IntAct) [PMID 34316702]; SART3 (IntAct/BioGRID) [PMID 28514442, 33961781]; SPRTN (BioGRID) [PMID 33567341]; SRSF6 (BioGRID) [PMID 33961781]; STAU1 (BioGRID) [PMID 30948266]; TRIM67 (BioGRID) [PMID 36215168]; TUBGCP3 (BioGRID) [PMID 23443559]; UFL1 (BioGRID) [PMID 32807901]; WWP2 (BioGRID) [PMID 31048545]; ZNF467 (BioGRID) [PMID 33961781]; ZNF48 (BioGRID) [PMID 33961781]; ZNF692 (IntAct/BioGRID) [PMID 28514442, 33961781].